Brittle cornea syndrome ORPHA:90354
Homo sapiens, Enrichr library Orphanet Augmented 2021

Set type: genes associated with a disease
Resource: http://www.orphadata.org/

Genes (102):
- HOOK3 (hook microtubule tethering protein 3)
- COL1A2 (collagen type I alpha 2 chain)
- RBMS3 (RNA binding motif single stranded interacting protein 3)
- FBN1 (fibrillin 1)
- TEK (TEK receptor tyrosine kinase)
- NAV3 (neuron navigator 3)
- PDE5A (phosphodiesterase 5A)
- PKD2 (polycystin 2, transient receptor potential cation channel)
- NEGR1 (neuronal growth regulator 1)
- PDE1C (phosphodiesterase 1C)
- BAZ2B (bromodomain adjacent to zinc finger domain 2B)
- VPS13B (vacuolar protein sorting 13 homolog B)
- PEAK1 (pseudopodium enriched atypical kinase 1)
- NAV1 (neuron navigator 1)
- PLA2R1 (phospholipase A2 receptor 1)
- ADAM12 (ADAM metallopeptidase domain 12)
- NHSL2 (NHS like 2)
- ARL10 (ARF like GTPase 10)
- CSMD2 (CUB and Sushi multiple domains 2)
- ELN (elastin)
- SYNPO2 (synaptopodin 2)
- ADAM33 (ADAM metallopeptidase domain 33)
- CC2D2A (coiled-coil and C2 domain containing 2A)
- TNS1 (tensin 1)
- ADGRA2 (adhesion G protein-coupled receptor A2)
- MYO9A (myosin IXA)
- COL8A1 (collagen type VIII alpha 1 chain)
- LAMA4 (laminin subunit alpha 4)
- CLMP (CXADR like cell adhesion molecule)
- TCF4 (transcription factor 4)
- SCUBE3 (signal peptide, CUB domain and EGF like domain containing 3)
- PTGIS (prostaglandin I2 synthase)
- MAGI2 (membrane associated guanylate kinase, WW and PDZ domain containing 2)
- NID2 (nidogen 2)
- MED13L (mediator complex subunit 13L)
- PRKG1 (protein kinase cGMP-dependent 1)
- PAMR1 (peptidase domain containing associated with muscle regeneration 1)
- ITGA11 (integrin subunit alpha 11)
- SLIT3 (slit guidance ligand 3)
- NPHP3 (nephrocystin 3)
- VCAN (versican)
- CCDC80 (coiled-coil domain containing 80)
- MSRB3 (methionine sulfoxide reductase B3)
- PAPPA (pappalysin 1)
- RUNX1T1 (RUNX1 partner transcriptional co-repressor 1)
- KLF7 (KLF transcription factor 7)
- SYNE1 (spectrin repeat containing nuclear envelope protein 1)
- CDKL5 (cyclin dependent kinase like 5)
- COL6A3 (collagen type VI alpha 3 chain)
- CYBRD1 (cytochrome b reductase 1)
- ARMCX4 (armadillo repeat containing X-linked 4)
- IRAG1 (inositol 1,4,5-triphosphate receptor associated 1)
- CPLANE1 (ciliogenesis and planar polarity effector complex subunit 1)
- BLTP1 (bridge-like lipid transfer protein family member 1)
- NTM (neurotrimin)
- ADAMTS5 (ADAM metallopeptidase with thrombospondin type 1 motif 5)
- ZNF532 (zinc finger protein 532)
- LPP (LIM domain containing preferred translocation partner in lipoma)
- SBF2 (SET binding factor 2)
- WTIP (WT1 interacting protein)
- CDR1 (cerebellar degeneration related 1)
- AKT3 (AKT serine/threonine kinase 3)
- CACNA1C (calcium voltage-gated channel subunit alpha1 C)
- ZNF154 (zinc finger protein 154)
- CDH11 (cadherin 11)
- BMPER (BMP binding endothelial regulator)
- ADAMTS2 (ADAM metallopeptidase with thrombospondin type 1 motif 2)
- PRICKLE1 (prickle planar cell polarity protein 1)
- GREM1 (gremlin 1, DAN family BMP antagonist)
- ZFPM2 (zinc finger protein, FOG family member 2)
- DNM1P47 (dynamin 1 pseudogene 47)
- FLRT2 (fibronectin leucine rich transmembrane protein 2)
- SSC5D (scavenger receptor cysteine rich family member with 5 domains)
- PRRX1 (paired related homeobox 1)
- MRC2 (mannose receptor C-type 2)
- MACF1 (microtubule actin crosslinking factor 1)
- TSHZ3 (teashirt zinc finger homeobox 3)
- TANC2 (tetratricopeptide repeat, ankyrin repeat and coiled-coil containing 2)
- CALHM5 (calcium homeostasis modulator family member 5)
- TAOK1 (TAO kinase 1)
- SSPN (sarcospan)
- MBD5 (methyl-CpG binding domain protein 5)
- COL11A1 (collagen type XI alpha 1 chain)
- ABI3BP (ABI family member 3 binding protein)
- LAMA2 (laminin subunit alpha 2)
- INSYN2B (inhibitory synaptic factor family member 2B)
- MYLK (myosin light chain kinase)
- SLC8A1 (solute carrier family 8 member A1)
- VGLL3 (vestigial like family member 3)
- PDGFRA (platelet derived growth factor receptor alpha)
- INTU (inturned planar cell polarity protein)
- ZNF469 (zinc finger protein 469)
- HHIPL1 (HHIP like 1)
- LPAR1 (lysophosphatidic acid receptor 1)
- FAT4 (FAT atypical cadherin 4)
- JCAD (junctional cadherin 5 associated)
- BNC2 (basonuclin zinc finger protein 2)
- PRDM5 (PR/SET domain 5)
- HECW2 (HECT, C2 and WW domain containing E3 ubiquitin protein ligase 2)
- SGIP1 (SH3GL interacting endocytic adaptor 1)
- ARHGAP31 (Rho GTPase activating protein 31)
- RBMS1 (RNA binding motif single stranded interacting protein 1)
